Organism: Sus scrofa
Source: Gene Ontology annotations
Aspect: biological process
Evidence codes: IEA electronic annotation

Genes annotated directly (1):
- SOX4 (SRY-box transcription factor 4): involved in, IEA

GO term: positive regulation of gamma-delta T cell differentiation
Any process that activates or increases the frequency, rate or extent of gamma-delta T cell differentiation.
Identifier: GO:0045588
Synonyms: positive regulation of gamma-delta T lymphocyte differentiation; positive regulation of gamma-delta T-cell differentiation; positive regulation of gamma-delta T-lymphocyte differentiation; up regulation of gamma-delta T cell differentiation; up-regulation of gamma-delta T cell differentiation; upregulation of gamma-delta T cell differentiation
Parent terms: is a positive regulation of T cell differentiation; is a regulation of gamma-delta T cell differentiation; is a positive regulation of gamma-delta T cell activation
Regulates: positively regulates gamma-delta T cell differentiation
